Alpha-Thalassemia 2
Homo sapiens, Rat Genome Database disease ontology annotations

Identifier: DOID:9002652
Synonyms: Alpha plus thalassemia
Parent terms: is a alpha thalassemia
Child terms with annotated genes: Alpha-Thalassemia-2, Nondeletional (1)
Evidence codes: IAGP association of genotype and phenotype

Genes annotated directly (2):
- HBA1 (hemoglobin subunit alpha 1): IAGP from ClinVar
- HBB (hemoglobin subunit beta): IAGP from ClinVar PMID:10335985

Further genes annotated to more specific terms (1):
HBA2
